GO term: C21-steroid hormone metabolic process
Species: Xenopus tropicalis
Database: Gene Ontology annotations
Description: The chemical reactions and pathways involving C21-steroid hormones, steroid compounds containing 21 carbons which function as hormones.
Identifier: GO:0008207
Synonyms: C21-steroid hormone metabolism
Parent terms: is a steroid metabolic process; is a hormone metabolic process
Child terms with annotated genes: C21-steroid hormone biosynthetic process (9); progesterone metabolic process (6)
Aspect: biological process
Evidence codes: IBA biological aspect of ancestor; IEA electronic annotation

Genes annotated directly (2):
- cyp11a1 (cytochrome P450 family 11 subfamily A member 1): acts upstream of or within, IEA
- LOC100490622 (3 beta-hydroxysteroid dehydrogenase/Delta 5-->4-isomerase): involved in, IBA

Further genes annotated to more specific terms (14):
cyp27a1.3 cyp27c1 cyp1b1 LOC100496967 cyp21a2 il17d cyp1c1 cyp24a1 cyp1a1 LOC101731070 cyp27a1 LOC116407844 cyp17a1 cyp1d1
